R2/R5 cell differentiation
Drosophila melanogaster, Gene Ontology annotations

The process in which relatively unspecialized cells acquire the specialized features of R2 and R5 photoreceptors. An example of this process is found in Drosophila melanogaster.

Identifier: GO:0048054
Parent terms: is a compound eye photoreceptor cell differentiation
Child terms with annotated genes: R2/R5 cell fate commitment (1)
Aspect: biological process
Evidence codes: IMP mutant phenotype

Genes annotated directly (1):
- ro (rough): involved in, IMP PMID:7833288
